Organism: Homo sapiens
Source: Harmonizome dataset GO Cellular Component Annotations 2015
Set type: cellular component

Genes (22):
DSC1, JAM3, PKP2, DSG3, DSP, PNN, PKP4, PKP1, DSG4, DSC2, PPL, CDSN, DSG1, DSG2, UBA1, PKP3, KAZN, B4GALT1, PERP, EVPL, DSC3, JUP

Gene set: desmosome
A cell-cell junction in which: on the cytoplasmic surface of each interacting plasma membrane is a dense plaque composed of a mixture of intracellular anchor proteins; a bundle of keratin intermediate filaments is attached to the surface of each plaque; transmembrane adhesion proteins of the cadherin family bind to the plaques and interact through their extracellular domains to hold the adjacent membranes together by a Ca2+-dependent mechanism. (Gene Ontology, GO_0030057)
Link: http://amigo.geneontology.org/amigo/term/GO:0030057
